Endothelin B receptor (EDNRB)
Therapeutic Target Database, successful target

Gene: EDNRB
Synonyms: Endothelin receptor type B; Endothelin receptor Non-selective type; Endothelin receptor B; ETRB; ET-BR; ET-B
Class: GPCR rhodopsin
Function: Mediates its action by association with G proteins that activate a phosphatidylinositol-calcium second messenger system. Non-specific receptor for endothelin 1, 2, and 3.

Drugs by highest clinical status
Approved: Macitentan (modulator); Bosentan (modulator)
Phase 3: BQ788 (antagonist)
Phase 2: SPI-1620 (agonist); PD-145065 (modulator)
Phase 1/2: ENB003
Discontinued in Phase 2: J-104132 (modulator); ENRASENTAN (modulator); SB-209670 (modulator)
Phase 0: ET-1 (inhibitor)
Terminated: IRL-2500 (inhibitor); RES-701-1 (inhibitor); PD142893 (antagonist)
Investigative: BQ 3020 (agonist); Linear peptide of RES-701-1 (inhibitor); Endothelin-3 (inhibitor); RES-701-1-C-terminal analogue (inhibitor); Ro 46-8443 (antagonist); ENDG-4010 (modulator); Sarafotoxin 6C (antagonist); IRL-1722 (inhibitor); [125I]IRL1620 (agonist); IRL-1841 (inhibitor); A192621 (antagonist); W-F-F-N--Y-Y-W (inhibitor); Bhg-F-N-Y-Y-W (inhibitor); PD-163140 (inhibitor); Ac-bhg-F-N-Y-Y-W (inhibitor); Trp-Ile-Ile-Asp-Leu-Hisc(Cys-Ser-Val-Tyr-Phe-Cys) (inhibitor); Trp-Ile-Ile-Asp-Leu-Hisc(Cys-Val-Tyr-Phe-Cys) (inhibitor); LU302872 (antagonist); Ac-w-F-F-N-Y-Y-W (inhibitor)
